absent pancreatic alpha cells
Mus musculus, Mouse Genome Informatics, Mammalian Phenotype annotations of single-gene genotypes

absence of the cells of the pancreas that secrete glucagon

Identifier: MP:0009178
Synonyms: absent glucagon-secreting cell; absent pancreatic A cell
Parent terms: is a decreased pancreatic alpha cell number

Genes whose perturbation gives this phenotype (7):
- Glis3 (GLIS family zinc finger 3): Glis3<tm1.2Chan>/Glis3<tm1.2Chan> PMID:21786021
- Onecut1 (one cut domain, family member 1): Onecut1<tm1Flem>/Onecut1<tm1Flem> PMID:17400205
- Eif2ak3 (eukaryotic translation initiation factor 2 alpha kinase 3): Eif2ak3<tm1Drc>/Eif2ak3<tm1Drc> PMID:11997520
- Pax6 (paired box 6): Pax6<tm1Pgr>/Pax6<tm1Pgr> PMID:9163426; Pax6<Sey-Neu>/Pax6<Sey-Neu> PMID:9224716
- Isl1 (ISL1 transcription factor, LIM/homeodomain): Isl1<tm1Tmj>/Isl1<tm1Tmj> PMID:9000074
- Arx (aristaless related homeobox): Arx<tm1Pgr>/Y PMID:14561778
- Neurog3 (neurogenin 3): Neurog3<tm1Fgu>/Neurog3<tm1Fgu> PMID:10677506
